# GW 9662

Organism: Homo sapiens
Source: Probes & Drugs

Targets (25):
- PHKA2 (phosphorylase kinase regulatory subunit alpha 2): biochemical pActivity 4.9
- KMT2A (lysine methyltransferase 2A): biochemical pActivity 4.4
- THPO (thrombopoietin): biochemical pActivity 5.8
- PMP22 (peripheral myelin protein 22): biochemical pActivity 4.72
- NFKB1 (nuclear factor kappa B subunit 1): biochemical pActivity 6.95
- RORC (RAR related orphan receptor C): biochemical pActivity 7.07
- CYP2C19 (cytochrome P450 family 2 subfamily C member 19): biochemical pActivity 6.1
- FFP: biochemical pActivity 4.1
- CYP2D6 (cytochrome P450 family 2 subfamily D member 6 (gene/pseudogene)): biochemical pActivity 5.0
- PPARG (peroxisome proliferator activated receptor gamma): inhibitor, antagonist; covalent; biochemical pActivity 8.1; cellular pActivity 8.7
- TP53 (tumor protein p53): biochemical pActivity 4.8
- PKM (pyruvate kinase M1/2): biochemical pActivity 4.4
- TSHR (thyroid stimulating hormone receptor): biochemical pActivity 5.3
- CYP1A2 (cytochrome P450 family 1 subfamily A member 2): biochemical pActivity 6.2
- MAPT (microtubule associated protein tau): biochemical pActivity 4.4
- LMNA (lamin A/C): biochemical pActivity 4.95
- MEN1 (menin 1): biochemical pActivity 4.4
- RXRA (retinoid X receptor alpha): inhibitor
- MAPK1 (mitogen-activated protein kinase 1): biochemical pActivity 4.6
- CYP2C9 (cytochrome P450 family 2 subfamily C member 9): biochemical pActivity 5.2
- MTOR (mechanistic target of rapamycin kinase): cellular pActivity 4.83
- FTL (ferritin light chain): biochemical pActivity 4.5
- CHRM1 (cholinergic receptor muscarinic 1): biochemical pActivity 7.1
- PPARA (peroxisome proliferator activated receptor alpha): inhibitor; covalent
- CYP3A4 (cytochrome P450 family 3 subfamily A member 4): biochemical pActivity 4.6
